Disease: trophoblastic neoplasm
Species: Homo sapiens
Database: Alliance of Genome Resources disease annotations
Description: A germ cell and embryonal cancer that derives from trophoblastic tissue.
Identifier: DOID:4085
Synonyms: Trophoblast Cancer; trophoblast cancers; Trophoblastic Cancer; Trophoblastic Cancers; trophoblastic neoplasms; Trophoblastic Tumor
Parent terms: is a germ cell and embryonal cancer; is a Germ Cell and Embryonal Neoplasms; is a Neoplastic Pregnancy Complications
Child terms with annotated genes: gestational trophoblastic neoplasm (10); choriocarcinoma (11)
Evidence codes: IEP expression pattern

Associated genes (2):
- ANG (angiogenin): marker, IEP PMID:12705339
- KISS1 (KiSS-1 metastasis suppressor): marker, IEP PMID:16757546

Further genes annotated to more specific terms (20):
- ALPG (alkaline phosphatase, germ cell)
- ALPI (alkaline phosphatase, intestinal)
- ALPL (alkaline phosphatase, biomineralization associated)
- ALPP (alkaline phosphatase, placental)
- CGA (glycoprotein hormones, alpha polypeptide)
- EFTUD2 (elongation factor Tu GTP binding domain containing 2)
- FGF8 (fibroblast growth factor 8)
- GPC3 (glypican 3)
- IGF2 (insulin like growth factor 2)
- INSR (insulin receptor)
- KHDC3L (KH domain containing 3 like, subcortical maternal complex member)
- MEI1 (meiotic double-stranded break formation protein 1)
- MLH1 (mutL homolog 1)
- MMP2 (matrix metallopeptidase 2)
- MSH2 (mutS homolog 2)
- NLRP7 (NLR family pyrin domain containing 7)
- PDGFB (platelet derived growth factor subunit B)
- PDGFRB (platelet derived growth factor receptor beta)
- TIMP3 (TIMP metallopeptidase inhibitor 3)
- TOP6BL (TOP6B like initiator of meiotic double strand breaks)
